negative regulation of protein oligomerization
Homo sapiens, Harmonizome dataset GO Biological Process Annotations 2015

Any process that stops, prevents, or reduces the frequency, rate or extent of protein oligomerization. (Gene Ontology, GO_0032460)

Link: http://amigo.geneontology.org/amigo/term/GO:0032460
Set type: biological process

Genes (10):
CLU, CRBN, H3-4, INS, OPRD1, PEX14, PEX5, SORL1, SRC, TMC8
